Pbld1
Mus musculus, miEAA, miRTarBase mature

microRNAs (8):
mmu-miR-434-3p, mmu-miR-674-5p, mmu-miR-3473d, mmu-miR-453, mmu-miR-466g, mmu-miR-3066-5p, mmu-miR-384-3p, mmu-miR-3072-3p
